# glutamyl-tRNA(Gln) amidotransferase complex

Organism: Pseudomonas aeruginosa PAO1
Source: Gene Ontology annotations
Aspect: cellular component
Evidence codes: IEA electronic annotation

A protein complex that possesses glutamyl-tRNA(Gln) amidotransferase activity, and therefore creates Gln-tRNA by amidating Glu-tRNA; usually composed of 3 subunits: A, B, and C. Note that the C subunit may not be required in all organisms.

Genes annotated directly (1):
- gatA (aspartyl/glutamyl-tRNA amidotransferase subunit A): part of, IEA

Identifier: GO:0030956
Parent terms: is a intracellular protein-containing complex; is a catalytic complex
